transcriptional repressor activity, RNA polymerase II transcription factor binding (GO:0001191)
Caenorhabditis elegans, WormEnrichr library GO Molecular Function 2018

Set type: genes annotated to a Gene Ontology molecular function

Genes (9):
- egl-27 (Egg-laying defective protein 27;GATA-type domain-containing protein)
- pag-3 (Zinc finger protein GFI1 homolog pag-3)
- pos-1 (RNA-binding protein pos-1)
- sin-3 (Paired amphipathic helix protein sin-3)
- sma-9 (Transcription factor sma-9)
- unc-130 (Forkhead box protein unc-130)
- unc-37 (Transcription factor unc-37)
- uri-1 (Unconventional prefoldin RPB5 interactor)
- ztf-17 (Zinc finger transcription factor family protein 17)
